Organism: Macaca mulatta
Source: Gene Ontology annotations
Aspect: biological process
Evidence codes: IBA biological aspect of ancestor; IEA electronic annotation; ISS sequence or structural similarity

Genes annotated directly (5):
- GSTM4 (glutathione S-transferase mu 4): involved in, IEA
- GSTM2 (glutathione S-transferase mu 2): involved in, IEA
- GSTP1 (glutathione S-transferase pi 1): involved in, IEA; ISS
- ALOX12B (arachidonate 12-lipoxygenase, 12R type): involved in, IBA
- ALOXE3 (arachidonate lipoxygenase 3): involved in, IBA; IEA

GO term: hepoxilin biosynthetic process
The chemical reactions and pathways resulting in the formation of hepoxilins, a class of bioactive icosanoids with roles in the regulation of cell physiology.
Identifier: GO:0051122
Synonyms: hepoxilin anabolism; hepoxilin biosynthesis; hepoxilin formation; hepoxilin synthesis
Parent terms: is a long-chain fatty acid biosynthetic process
